Organism: Danio rerio
Source: Gene Ontology annotations
Aspect: biological process
Evidence codes: IMP mutant phenotype

Genes annotated directly (4):
- adamts16 (ADAM metallopeptidase with thrombospondin type 1 motif, 16): acts upstream of or within, IMP PMID:38018454
- piezo1 (piezo type mechanosensitive ion channel component 1 (Er blood group)): acts upstream of or within, IMP PMID:31524599
- pkd2 (polycystic kidney disease 2): acts upstream of or within, IMP PMID:31524599
- yap1 (Yes1 associated transcriptional regulator): acts upstream of or within, IMP PMID:31524599

Further genes annotated to more specific terms (3):
hoxa1a, hoxb1b, rad21a

GO term: ventriculo bulbo valve development
The progression of the ventriculo bulbo valve over time, from its formation to the mature structure.
Identifier: GO:0003173
Parent terms: is a heart valve development
Child terms with annotated genes: ventriculo bulbo valve morphogenesis (3)
